AIP
Homo sapiens, Harmonizome dataset MSigDB Cancer Gene Co-expression Modules

aryl hydrocarbon receptor interacting protein. The protein encoded by this gene is a receptor for aryl hydrocarbons and a ligand-activated transcription factor. The encoded protein is found in the cytoplasm as part of a multiprotein complex, but upon binding of ligand is transported to the nucleus. This protein can regulate the expression of many xenobiotic metabolizing enzymes. Also, the encoded protein can bind specifically to and inhibit the activity of hepatitis B virus. Three transcript variants encoding different isoforms have been found for this gene. [provided by RefSeq, Dec 2014] (NCBI Entrez Gene Database, 9049)

Link: http://www.broadinstitute.org/gsea/msigdb/cards/GCM_AIP
Set type: co-expressed gene
Association: gene-gene associations by co-expression of genes across collections of microarray samples
Measurement: gene expression by microarray or RNA-seq

Genes (40):
- GPER1 (G protein-coupled estrogen receptor 1)
- SMARCC1 (SWI/SNF related BAF chromatin remodeling complex subunit C1)
- AIP (AHR interacting HSP90 co-chaperone)
- AQP2 (aquaporin 2)
- TIMM17A (translocase of inner mitochondrial membrane 17A)
- BCAT2 (branched chain amino acid transaminase 2)
- PLK1 (polo like kinase 1)
- PRMT1 (protein arginine methyltransferase 1)
- UBE2D3 (ubiquitin conjugating enzyme E2 D3)
- ARHGAP4 (Rho GTPase activating protein 4)
- SCAF11 (SR-related CTD associated factor 11)
- ZNF76 (zinc finger protein 76)
- ILF2 (interleukin enhancer binding factor 2)
- NONO (non-POU domain containing octamer binding)
- DRAP1 (DR1 associated protein 1)
- MIEF1 (mitochondrial elongation factor 1)
- DTX2P1-UPK3BP1-PMS2P11 (DTX2P1-UPK3BP1-PMS2P11 readthrough, transcribed pseudogene)
- DRG2 (developmentally regulated GTP binding protein 2)
- SLC29A2 (solute carrier family 29 member 2)
- LMNB2 (lamin B2)
- ABCC1 (ATP binding cassette subfamily C member 1 (ABCC1 blood group))
- SF1 (splicing factor 1)
- HDAC1 (histone deacetylase 1)
- PDE6B (phosphodiesterase 6B)
- VAV1 (vav guanine nucleotide exchange factor 1)
- RENBP (renin binding protein)
- SMARCD2 (SWI/SNF related BAF chromatin remodeling complex subunit D2)
- TRIP13 (thyroid hormone receptor interactor 13)
- WAS (WASP actin nucleation promoting factor)
- TTF1 (transcription termination factor 1)
- FANCC (FA complementation group C)
- PRKAG1 (protein kinase AMP-activated non-catalytic subunit gamma 1)
- SIGMAR1 (sigma receptor chaperone 1)
- BLMH (bleomycin hydrolase)
- ARHGEF1 (Rho guanine nucleotide exchange factor 1)
- POLR2K (RNA polymerase II, I and III subunit K)
- DDX18 (DEAD-box helicase 18)
- HNRNPL (heterogeneous nuclear ribonucleoprotein L)
- DHPS (deoxyhypusine synthase)
- NEFL (neurofilament light chain)
